Compounds and their targets, Probes & Drugs
Organism: Homo sapiens

PD232709: TP53 (biochemical pActivity 5.7)
PD148576: TP53 (biochemical pActivity 5.7); HSD17B10 (biochemical pActivity 4.75)
PD233514: TP53 (biochemical pActivity 5.7); THRB (biochemical pActivity 7.45); MAPT (biochemical pActivity 6.25)
PD232986: TP53 (biochemical pActivity 5.75)
PD228262: TP53 (biochemical pActivity 5.75); POLB (biochemical pActivity 4.4); LMNA (biochemical pActivity 8.3)
PD226327: TP53 (biochemical pActivity 5.8)
PD229646: TP53 (biochemical pActivity 5.8); MAPT (biochemical pActivity 4.5); POLB (biochemical pActivity 6.5)
PD233276: TP53 (biochemical pActivity 5.8); MAPT (biochemical pActivity 4.6)
PD226552: TP53 (biochemical pActivity 5.8); MAPT (biochemical pActivity 5.5)
PD232187: TP53 (biochemical pActivity 5.8); MAPT (biochemical pActivity 5.6); TGR (biochemical pActivity 4.7)
MMV666022: TP53 (biochemical pActivity 5.8); POLB (biochemical pActivity 4.05); PLA2G10 (biochemical pActivity 5.5)
PD228058: TP53 (biochemical pActivity 5.8); POLB (biochemical pActivity 4.3); MAPT (biochemical pActivity 5.15)
iMDK: TP53 (biochemical pActivity 5.9)
PD229598: TP53 (biochemical pActivity 5.9)
PD233830: TP53 (biochemical pActivity 5.9)
PD232191: TP53 (biochemical pActivity 5.9); LMNA (biochemical pActivity 6.6); THRB (biochemical pActivity 4.0)
PD230700: TP53 (biochemical pActivity 5.9); MAPT (biochemical pActivity 4.35)
PD229013: TP53 (biochemical pActivity 5.9); MAPT (biochemical pActivity 4.4)
PD230385: TP53 (biochemical pActivity 5.9); MAPT (biochemical pActivity 5.0)
PD228616: TP53 (biochemical pActivity 5.9); POLB (biochemical pActivity 4.1)
PD230837: TP53 (biochemical pActivity 5.9); RXFP1 (biochemical pActivity 4.4)
PD231012: TP53 (biochemical pActivity 5.9); THRB (biochemical pActivity 7.45)
PD230427: TP53 (biochemical pActivity 5.95); MAPT (biochemical pActivity 5.4)
DIGOXIGENIN: TP53 (biochemical pActivity 5.95); PAX8 (cellular pActivity 5.63); SLCO4C1 (cellular pActivity 6.31)
PD229175: TP53 (biochemical pActivity 5.95); RXFP1 (biochemical pActivity 4.5)
PD229166: TP53 (biochemical pActivity 6.0); FTL (biochemical pActivity 5.0)
PD227333: TP53 (biochemical pActivity 6.0); MAPT (biochemical pActivity 4.4)
PD231161: TP53 (biochemical pActivity 6.05)
WAY-338474: TP53 (biochemical pActivity 6.1)
PD148547: TP53 (biochemical pActivity 6.1)
PD232664: TP53 (biochemical pActivity 6.1); FTL (biochemical pActivity 4.4); GAA (biochemical pActivity 4.45)
PD228263: TP53 (biochemical pActivity 6.1); MAPT (biochemical pActivity 4.95)
PD228890: TP53 (biochemical pActivity 6.15); MAPT (biochemical pActivity 4.4)
PD229639: TP53 (biochemical pActivity 6.2)
PD226465: TP53 (biochemical pActivity 6.2); LMNA (biochemical pActivity 4.9)
PD229559: TP53 (biochemical pActivity 6.2); MAPT (biochemical pActivity 4.8)
PD148319: TP53 (biochemical pActivity 6.2); SMN1 (biochemical pActivity 6.6)
PD226804: TP53 (biochemical pActivity 6.25); MAPT (biochemical pActivity 4.4)
PD227950: TP53 (biochemical pActivity 6.3)
PD231025: TP53 (biochemical pActivity 6.3)
